triflupromazine
Homo sapiens, DSigDB

Evidence: approved drug, ChEMBL activity

Targets (4):
- CYP1A2 (cytochrome P450 family 1 subfamily A member 2): AC50 1584.89 nM; AC50 794.33 nM
- CYP2D6 (cytochrome P450 family 2 subfamily D member 6 (gene/pseudogene)): Potency 794.3 nM; Potency 398.1 nM; AC50 398.11 nM; AC50 794.33 nM
- DRD1 (dopamine receptor D1): Potency 1258.9 nM
- TP53 (tumor protein p53): Potency 12589.3 nM
